Organism: Schizosaccharomyces pombe
Source: Gene Ontology annotations
Aspect: molecular function
Evidence codes: IBA biological aspect of ancestor; IEA electronic annotation; ISO sequence orthology; ISS sequence or structural similarity

Genes annotated directly (2):
- tco1 (RTA1-like protein): enables, ISO
- mug89 (phospholipid-translocating ATPase complex Lem3 family subunit): contributes to, ISO (part of phospholipid translocation)

Genes annotated directly: enables, IEA; ISS; IBA (5):
- dnf1 (P-type ATPase)
- dnf2 (phospholipid-transporting ATPase)
- neo1 (flippase Neo1)
- SPOM_SPAC4F10.16C (P-type ATPase)
- SPOM_SPBC887.12 (P-type ATPase)

Further genes annotated to more specific terms (1):
- rft1 (Man5GlcNac2-PP-Dol translocation protein Rft1)

GO term: ATPase-coupled intramembrane lipid carrier activity
Catalysis of the movement of lipids from one membrane leaflet to the other, driven by ATP hydrolysis. This includes flippases and floppases.
Identifier: GO:0140326
Parent terms: is a intramembrane lipid carrier activity; is a ATP-dependent activity
Child terms with annotated genes: flippase activity (4); floppase activity (6)
